Organism: Caenorhabditis elegans
Source: WormEnrichr library Coexpression Predicted GO Biological Process 2018
Set type: genes predicted for the term from their co-expression with genes already linked to it

Genes (200):
aat-5, abts-3, acr-12, acr-19, acr-2, acy-1, acy-2, aex-3, aex-6, amt-3, avr-14, bug-1, cab-1, cal-4, camt-1, cat-1, ccb-1, cdka-1, cdkl-1, ceh-24, cfi-1, cha-1, che-12, che-3, cho-1,
cka-2, ckk-1, ckr-2, clip-1, cmk-1, cpna-4, cpna-5, cwp-5, daf-37, daf-5, dgk-1, dlk-1, dop-1, dop-2, dop-3, dop-5, dop-6, dyn-1, eat-4, egl-10, egl-19, egl-2, egl-21, egl-3, egl-36,
egl-47, egl-8, exc-7, F10E7.9, F21D12.3, F54C9.7, flp-1, flp-12, flp-18, flp-7, flp-9, frm-3, gar-1, gar-2, gar-3, gbb-1, gbb-2, gcy-15, gcy-32, gcy-8, glc-3, glr-1, glr-3, glr-5, gnrr-4,
gpa-2, gpa-3, gpa-7, gpcp-1, grk-2, hif-1, ida-1, irk-1, jnk-1, jph-1, K09E9.4, kcc-2, kcnl-2, kin-1, kin-2, klu-1, kvs-1, lad-2, lgc-38, lgc-39, lgc-4, lgc-41, lgc-46, lgc-50, lgc-56,
lgc-57, lgc-58, lim-4, lin-14, lite-1, lron-14, M03C11.1, madd-4, mapk-15, marc-5, mec-1, mec-18, mec-4, mec-7, mec-9, mgl-2, mgl-3, nca-2, ncx-4, nlp-1, nlp-14, nmr-1, npr-16, npr-18, npr-27,
npr-28, npr-3, olrn-1, pag-3, pde-1, pde-3, pde-4, pdfr-1, plc-1, ptl-1, ptp-3, qui-1, rab-3, rbf-1, rga-6, rimb-1, sad-1, sbt-1, scd-2, ser-2, slo-1, slo-2, snet-1, sng-1, snn-1,
snt-1, snt-3, snt-4, snt-7, sol-1, sta-1, sulp-1, syd-1, tag-180, tax-6, tbc-16, tbc-18, tbc-8, tmc-1, tom-1, tpa-1, trk-1, trp-1, trp-2, twk-17, twk-29, twk-43, tyra-3, ubc-17, ubc-21,
unc-10, unc-103, unc-104, unc-13, unc-14, unc-16, unc-17, unc-18, unc-2, unc-25, unc-31, unc-36, unc-41, unc-43, unc-47, unc-58, unc-64, unc-7, unc-73, unc-77, unc-79, unc-8, unc-80, unc-9, zfh-2

Gene set: hyperosmotic response (GO:0006972)
